limb development (GO:0060173)
Homo sapiens, miEAA, GO Annotations indirect mature

microRNAs (532):
hsa-miR-655-5p, hsa-miR-4679, hsa-miR-3692-5p, hsa-miR-1-3p, hsa-miR-20b-3p, hsa-miR-7161-5p, hsa-miR-1306-5p, hsa-miR-6510-5p, hsa-miR-3612, hsa-miR-615-3p, hsa-miR-497-5p, hsa-miR-29a-3p, hsa-miR-1256, hsa-miR-520b-3p, hsa-miR-204-5p, hsa-miR-4422, hsa-miR-103a-3p, hsa-miR-301b-3p, hsa-miR-371a-3p, hsa-miR-4762-5p, hsa-miR-4482-3p, hsa-miR-548ac, hsa-miR-5692b, hsa-miR-6873-5p, hsa-miR-3199,
hsa-miR-6875-5p, hsa-miR-548ae-3p, hsa-miR-4723-5p, hsa-let-7f-5p, hsa-miR-5582-3p, hsa-miR-4663, hsa-miR-519b-3p, hsa-miR-1261, hsa-miR-103b, hsa-miR-548ap-3p, hsa-miR-3614-5p, hsa-miR-146b-5p, hsa-miR-5697, hsa-miR-381-3p, hsa-miR-6752-3p, hsa-miR-624-3p, hsa-miR-431-5p, hsa-miR-3689b-5p, hsa-miR-6794-5p, hsa-miR-4701-5p, hsa-miR-603, hsa-miR-4752, hsa-miR-520g-3p, hsa-miR-4740-3p, hsa-miR-511-3p,
hsa-miR-8485, hsa-miR-363-3p, hsa-miR-6134, hsa-miR-130b-3p, hsa-miR-4782-3p, hsa-miR-6799-5p, hsa-miR-3622b-5p, hsa-miR-548t-3p, hsa-miR-4687-3p, hsa-miR-17-5p, hsa-miR-4698, hsa-miR-4692, hsa-miR-127-5p, hsa-miR-4513, hsa-miR-374b-3p, hsa-miR-5584-5p, hsa-miR-1270, hsa-miR-4253, hsa-miR-646, hsa-miR-4272, hsa-miR-3163, hsa-miR-6857-5p, hsa-miR-6810-3p, hsa-miR-891a-3p, hsa-miR-4736,
hsa-miR-6127, hsa-miR-5186, hsa-miR-4450, hsa-miR-190a-3p, hsa-miR-4269, hsa-miR-8089, hsa-miR-1294, hsa-miR-6826-5p, hsa-miR-6748-3p, hsa-miR-6512-3p, hsa-miR-7705, hsa-miR-466, hsa-miR-1199-5p, hsa-miR-1207-5p, hsa-miR-374c-3p, hsa-miR-548t-5p, hsa-miR-4659b-3p, hsa-miR-4302, hsa-miR-892c-3p, hsa-miR-195-5p, hsa-miR-4703-5p, hsa-miR-3136-5p, hsa-miR-548h-3p, hsa-miR-4676-3p, hsa-miR-4439,
hsa-miR-3928-3p, hsa-miR-526b-3p, hsa-miR-4500, hsa-miR-7150, hsa-miR-620, hsa-miR-302b-3p, hsa-miR-5590-5p, hsa-let-7b-5p, hsa-miR-6747-3p, hsa-miR-5007-3p, hsa-miR-4704-3p, hsa-miR-4768-3p, hsa-miR-3124-3p, hsa-miR-3941, hsa-miR-3156-3p, hsa-miR-6893-5p, hsa-miR-1250-3p, hsa-miR-4289, hsa-miR-329-3p, hsa-miR-532-3p, hsa-miR-15a-5p, hsa-miR-590-3p, hsa-miR-193b-5p, hsa-miR-6773-3p, hsa-miR-424-5p,
hsa-miR-520c-3p, hsa-miR-6762-3p, hsa-miR-4650-3p, hsa-miR-324-3p, hsa-miR-30c-5p, hsa-miR-548ba, hsa-miR-449b-5p, hsa-miR-6129, hsa-miR-1292-3p, hsa-miR-331-3p, hsa-miR-644a, hsa-miR-4711-5p, hsa-miR-449a, hsa-miR-301a-3p, hsa-miR-421, hsa-miR-6857-3p, hsa-miR-511-5p, hsa-miR-6851-5p, hsa-miR-30a-5p, hsa-miR-635, hsa-miR-134-5p, hsa-miR-5589-5p, hsa-miR-6870-5p, hsa-miR-759, hsa-miR-4536-5p,
hsa-miR-106b-5p, hsa-miR-4446-5p, hsa-let-7d-5p, hsa-miR-4757-5p, hsa-miR-6855-3p, hsa-miR-711, hsa-miR-4694-3p, hsa-miR-1207-3p, hsa-miR-7976, hsa-miR-181a-5p, hsa-miR-744-5p, hsa-miR-92a-3p, hsa-miR-98-3p, hsa-miR-3945, hsa-miR-6793-3p, hsa-miR-503-3p, hsa-miR-6798-5p, hsa-miR-211-5p, hsa-miR-6801-3p, hsa-miR-367-3p, hsa-miR-6875-3p, hsa-miR-6811-3p, hsa-miR-1283, hsa-miR-3915, hsa-miR-4510,
hsa-miR-186-5p, hsa-miR-376a-3p, hsa-miR-3118, hsa-miR-200c-3p, hsa-miR-3977, hsa-miR-106a-3p, hsa-miR-4421, hsa-miR-665, hsa-miR-4763-3p, hsa-miR-107, hsa-miR-7159-3p, hsa-miR-374b-5p, hsa-miR-129-5p, hsa-miR-539-5p, hsa-miR-20b-5p, hsa-miR-216b-5p, hsa-miR-6778-3p, hsa-miR-4676-5p, hsa-miR-30b-5p, hsa-miR-6838-5p, hsa-miR-22-5p, hsa-miR-92b-3p, hsa-miR-548a-3p, hsa-miR-6740-5p, hsa-miR-1253,
hsa-miR-5698, hsa-miR-27a-5p, hsa-miR-208b-5p, hsa-miR-7112-3p, hsa-miR-505-3p, hsa-miR-6822-5p, hsa-miR-4776-3p, hsa-miR-6086, hsa-miR-493-3p, hsa-miR-148b-3p, hsa-miR-548ai, hsa-miR-34a-5p, hsa-miR-1247-3p, hsa-miR-6132, hsa-miR-98-5p, hsa-miR-6841-3p, hsa-miR-9-5p, hsa-miR-411-5p, hsa-miR-197-3p, hsa-miR-4789-5p, hsa-miR-149-5p, hsa-miR-30e-5p, hsa-miR-5187-5p, hsa-miR-7703, hsa-miR-4650-5p,
hsa-miR-146b-3p, hsa-miR-6832-5p, hsa-miR-548aa, hsa-miR-4742-5p, hsa-miR-2681-3p, hsa-miR-193b-3p, hsa-miR-6865-5p, hsa-miR-2115-5p, hsa-miR-650, hsa-miR-150-5p, hsa-miR-1264, hsa-miR-8087, hsa-miR-4325, hsa-miR-3661, hsa-let-7e-5p, hsa-miR-519c-3p, hsa-miR-4789-3p, hsa-miR-4438, hsa-miR-210-5p, hsa-miR-122-3p, hsa-miR-3681-3p, hsa-miR-6506-5p, hsa-miR-3613-3p, hsa-miR-4776-5p, hsa-miR-2467-3p,
hsa-miR-548aq-3p, hsa-miR-548ah-3p, hsa-miR-183-5p, hsa-miR-1243, hsa-miR-1226-5p, hsa-miR-362-3p, hsa-miR-5189-3p, hsa-miR-6834-5p, hsa-miR-4731-5p, hsa-miR-520d-3p, hsa-miR-4524a-5p, hsa-miR-6835-3p, hsa-miR-130a-3p, hsa-miR-93-5p, hsa-miR-3689f, hsa-miR-6845-3p, hsa-miR-106a-5p, hsa-miR-575, hsa-miR-124-3p, hsa-miR-4761-5p, hsa-miR-607, hsa-miR-4645-5p, hsa-miR-548au-3p, hsa-miR-7159-5p, hsa-miR-6499-3p,
hsa-miR-766-5p, hsa-miR-519a-3p, hsa-miR-3126-5p, hsa-miR-3688-5p, hsa-miR-548bb-3p, hsa-miR-619-5p, hsa-miR-1322, hsa-miR-6507-3p, hsa-miR-6799-3p, hsa-miR-6715b-5p, hsa-miR-4673, hsa-miR-19b-3p, hsa-miR-339-5p, hsa-miR-455-3p, hsa-miR-1303, hsa-miR-6832-3p, hsa-miR-1910-3p, hsa-miR-874-3p, hsa-miR-4778-3p, hsa-miR-548n, hsa-miR-4524b-5p, hsa-miR-5692c, hsa-miR-4773, hsa-miR-4528, hsa-miR-4666a-3p,
hsa-miR-6720-5p, hsa-miR-6878-3p, hsa-miR-145-5p, hsa-miR-7854-3p, hsa-miR-548j-3p, hsa-miR-570-5p, hsa-miR-548d-3p, hsa-miR-4662a-5p, hsa-miR-7151-3p, hsa-miR-6876-5p, hsa-miR-18a-3p, hsa-miR-6836-5p, hsa-miR-940, hsa-miR-4659a-3p, hsa-miR-142-3p, hsa-miR-676-5p, hsa-miR-4749-3p, hsa-miR-6814-5p, hsa-miR-340-5p, hsa-miR-623, hsa-miR-548ag, hsa-miR-4311, hsa-miR-6500-3p, hsa-miR-562, hsa-miR-5693,
hsa-miR-1827, hsa-miR-6735-3p, hsa-miR-6165, hsa-miR-519d-3p, hsa-miR-890, hsa-miR-548az-3p, hsa-miR-337-3p, hsa-miR-3190-3p, hsa-miR-19a-3p, hsa-miR-208a-5p, hsa-miR-548az-5p, hsa-let-7i-5p, hsa-miR-302e, hsa-miR-3177-5p, hsa-miR-15a-3p, hsa-miR-3611, hsa-miR-4735-5p, hsa-miR-4519, hsa-miR-338-3p, hsa-miR-155-5p, hsa-miR-3927-3p, hsa-miR-520a-3p, hsa-miR-374a-5p, hsa-miR-6751-3p, hsa-miR-5580-3p,
hsa-miR-6516-5p, hsa-miR-5590-3p, hsa-miR-31-5p, hsa-miR-122b-3p, hsa-miR-10b-3p, hsa-miR-30d-5p, hsa-miR-3133, hsa-miR-6815-5p, hsa-miR-502-5p, hsa-miR-5584-3p, hsa-miR-4499, hsa-miR-32-5p, hsa-miR-151a-3p, hsa-miR-6130, hsa-miR-1915-5p, hsa-miR-5089-5p, hsa-miR-128-3p, hsa-miR-4775, hsa-miR-6516-3p, hsa-miR-6511a-5p, hsa-miR-631, hsa-miR-186-3p, hsa-miR-7152-5p, hsa-miR-4458, hsa-miR-21-5p,
hsa-miR-6847-3p, hsa-miR-548am-3p, hsa-miR-501-5p, hsa-miR-6807-5p, hsa-miR-1909-3p, hsa-miR-335-3p, hsa-miR-5699-3p, hsa-miR-3689a-5p, hsa-miR-216a-3p, hsa-miR-365a-5p, hsa-miR-6830-3p, hsa-let-7a-3p, hsa-miR-302c-3p, hsa-miR-377-5p, hsa-miR-4659a-5p, hsa-miR-5011-5p, hsa-miR-495-3p, hsa-miR-1260b, hsa-miR-15b-5p, hsa-miR-6750-5p, hsa-miR-202-5p, hsa-miR-4476, hsa-miR-4310, hsa-miR-5582-5p, hsa-miR-1246,
hsa-miR-3671, hsa-miR-4282, hsa-miR-4722-3p, hsa-miR-6831-5p, hsa-miR-423-5p, hsa-miR-4295, hsa-miR-503-5p, hsa-miR-4530, hsa-miR-1276, hsa-miR-3666, hsa-miR-29a-5p, hsa-miR-500b-3p, hsa-miR-520e-3p, hsa-miR-4279, hsa-miR-4643, hsa-miR-4435, hsa-miR-548aj-3p, hsa-miR-20a-5p, hsa-miR-548ar-3p, hsa-miR-7974, hsa-miR-6744-3p, hsa-miR-516b-3p, hsa-miR-6862-5p, hsa-miR-548e-3p, hsa-miR-6808-5p,
hsa-miR-516a-3p, hsa-miR-188-3p, hsa-miR-8052, hsa-miR-300, hsa-miR-6734-5p, hsa-miR-16-5p, hsa-miR-6833-5p, hsa-miR-142-5p, hsa-miR-361-3p, hsa-miR-888-3p, hsa-miR-6077, hsa-miR-3689e, hsa-miR-378a-3p, hsa-miR-1208, hsa-miR-548z, hsa-miR-4716-3p, hsa-miR-3942-5p, hsa-miR-4659b-5p, hsa-let-7c-3p, hsa-miR-891b, hsa-miR-4700-5p, hsa-let-7f-1-3p, hsa-miR-26b-5p, hsa-miR-95-5p, hsa-miR-7162-5p,
hsa-let-7g-5p, hsa-miR-3173-5p, hsa-miR-6774-5p, hsa-miR-6133, hsa-miR-335-5p, hsa-miR-4722-5p, hsa-miR-4649-3p, hsa-miR-6858-3p, hsa-miR-4463, hsa-miR-622, hsa-miR-4535, hsa-miR-877-3p, hsa-miR-376b-3p, hsa-miR-4668-5p, hsa-miR-1228-3p, hsa-miR-365b-5p, hsa-miR-215-5p, hsa-miR-150-3p, hsa-miR-6761-5p, hsa-miR-34b-3p, hsa-miR-4693-3p, hsa-miR-7-5p, hsa-miR-373-3p, hsa-miR-452-5p, hsa-miR-520h,
hsa-miR-3689d, hsa-miR-548u, hsa-miR-627-3p, hsa-miR-8063, hsa-miR-152-3p, hsa-miR-4705, hsa-miR-6730-3p, hsa-let-7a-5p, hsa-miR-548f-3p, hsa-miR-192-5p, hsa-miR-4732-3p, hsa-miR-34c-5p, hsa-miR-3190-5p, hsa-miR-544a, hsa-miR-219a-5p, hsa-miR-4755-5p, hsa-miR-548x-3p, hsa-miR-181b-5p, hsa-miR-6766-3p, hsa-miR-1305, hsa-miR-25-3p, hsa-miR-1913, hsa-miR-372-3p, hsa-miR-6504-3p, hsa-miR-6727-3p,
hsa-miR-3149, hsa-miR-4683, hsa-miR-454-3p, hsa-miR-8062, hsa-miR-4477a, hsa-miR-100-3p, hsa-miR-302a-3p, hsa-miR-483-5p, hsa-miR-320a-3p, hsa-miR-4795-3p, hsa-let-7c-5p, hsa-miR-369-3p, hsa-miR-4707-3p, hsa-miR-4514, hsa-miR-1976, hsa-miR-3140-3p, hsa-let-7b-3p, hsa-miR-7111-5p, hsa-miR-4257, hsa-miR-302d-3p, hsa-miR-4667-5p, hsa-miR-148a-5p, hsa-miR-548g-3p, hsa-miR-21-3p, hsa-miR-6765-3p,
hsa-miR-203a-3p, hsa-miR-548b-3p, hsa-miR-484, hsa-miR-6722-3p, hsa-miR-922, hsa-miR-5006-3p, hsa-miR-7157-5p
